Transcription factor: ZNF696 (zinc finger protein 696)
Species: Homo sapiens
Database: ChEA3, ARCHS4 co-expression library
Content: the 300 genes whose expression follows the factor's most closely across public RNA-seq samples

Co-expressed genes (300):
OR5F1, TONSL, OR5F2P, TRAPPC2P10, OR5B19P, LONRF2P2, RECQL4, OCEL1, CDT1, TIGD5, RRP7A, JPT1, NMNAT1, PKMYT1, PUS1, SURF6, ST3GAL2, ZNF48, MZT2A, TRIM41, TUBB2B, EBPL, ARMC10, PLEKHH3, HERC2P5,
FBXW8, HERC2P8, SNRPD1, H1-10, BOP1, GEMIN6, ZBTB45, PYCR3, SOX12, UBE2S, CRIPAK, ZNF282, TSLIG3C, RPS26P45, CBX2, ZNF785, WFIKKN1, TFAP4, NR2F6, SPIRE2, PRMT1, DHX37, COA7, RCN2, PSPN,
PIF1, ZNF446, ZNF554, SCRIB, SLC35E3, MAGED4, BNIP3P28, ZBTB8A, POLR1G, HSF1, H2AX, OR2AP1, MSH5, NOC2L, RPL8, METTL2A, CAST, AP1M1, SLC9A4, GINS4, FZD3, PGAM5, EPN1, MACROH2A2, ZBTB8B,
CACTIN, RABL6, LRFN4, DPYSL5, RPS6KA5, FAAP20, BRICD5, ATAD3B, THOP1, CENPV, SMARCA4, TRIM65, METTL2B, MRPL4, SCAMP4, ZNF506, LMNB2, HCAR1, TUBA1A, HAGHL, SLC33A2, KIF18B, PES1, SPC25, MRI1,
SGTA, QPCTL, CCNB3P1, ENTREP3, SAPCD2, ZNF850, POLD1, CCDC24, ATP5MC2, CBX8, KAZALD1, UBE2I, ZNF556, HNRNPAB, DRAXIN, MARCKSL1, MBD3, NARF, MAPKAPK5, TMSB15A, RNF224, RAB26, RPL36, ITM2B, TSSK5P,
FAM221A, NELFA, TRAPPC5, ZNF445, MYBBP1A, RPL37A, TCEANC2, TMEM266, ZNF771, MYL12A, ANO6, WDR90, ST8SIA2, FCF1, TTLL12, FUZ, ARMC5, GYG2P1, ASB6, ZNF8, CA5A, POLRMT, ASPSCR1, PAK4, COX18,
ANKMY1, MPLKIP, PPP6R2, PFAS, L2HGDH, NUP62, FBXL18, KIAA1549, TUBB, ORC6, MAGED4B, PLCXD1, CPSF1, CENPK, PEX26, RBM14, DDAH2, IER5L, WDR70, PTPRH, MED15P9, VAMP3, PAQR4, RDH13, PYCR1,
PODXL2, KLHDC4, ZNF90P3, ZFP41, PTMA, AARS2, CIAO3, LRWD1, ILF3, RPS6KL1, TSPAN10, RNPS1, TRAF4, CCDC137, DAZAP1, PCGF2, ZFPM1, IFT22, CEP89, TCOF1, ZNF74, RPS29, ALYREF, RND2, PPP1R35,
EHMT2, IZUMO2, E4F1, PDAP1, FAM110D, ZNF324, PCDHGA6, MSLNL, CCNF, P3H4, OPA3, RNF225, MCRIP2, ATAD3A, CDC25A, NPTN, CCDC27, TUBB3, METRN, RPL27A, ATCAY, TMEM169, CYTH2, IL6ST, ZNF793,
SCAND2P, SH2D3A, OR7E94P, CPT1C, ZNF536, PCDHB2, PCLAF, ZNF598, SF3A2, SPACA6, MYO19, TYMS, RNFT2, RPL7L1, LRRC57, CRMP1, NLE1, FTH1P27, KMT5C, NASP, RPL36A, RPAIN, SMARCB1, IQGAP1, DVL2,
CLN6, OPHN1, RPL13A, PDLIM1, FGF22, USP49, NCALD, WDR62, MIF, MAF1, DDX51, TRIM28, ZNF580, RPS19, PCDHA9, ZNF774, SUZ12P1, SCP2, ORAI2, POLR2J3, SOX2, ZNF891, STOM, TMEM198, CCDC142,
ZNF969P, CHTF18, ANKRD13B, ATAT1, NOL6, ZNF687, RUVBL2, HIC2, ZKSCAN3, CLCN2, RPL18, CRCP, SKAP2, IL13RA1, KCTD12, FTLP10, ZNF713, GTF2IRD1, ZNF428, FAM171A2, NDUFV3, TGOLN2, MTG2, RBM42, PPP2R3B
